Gene set: Postaxial polydactyly mental retardation
Species: Homo sapiens
Database: Enrichr library Rare Diseases GeneRIF ARCHS4 Predictions
Set type: genes associated with a disease
Resource: https://www.ncbi.nlm.nih.gov/gene/about-generif

Genes (200):
PRDX5, CNGA4, CFAP263, DZIP1L, NWD1, PLCH1, DYDC2, DRC1, TSPAN3, WDR38, KIF19, PLEKHG7, PRR29, TUBA4B, ATP2C2, MAP3K19, C11orf97, CFAP144, ECRG4, SPA17, DNAH10, SPAG17, LOC102723475, DNAI1, FOXJ1,
LRRC10B, DNALI1, DNAH3, CELSR1, FHAD1, ANKRD66, MARCHF10, SLC44A4, APOBEC4, TEKT4, CCDC40, CAPS, CFAP184, DRC3, TEKT2, SPAG6, MAPK15, TUBB4B, DNAI2, PIERCE1, CIMAP3, CD164L2, RSPH1, VWA3B, CFAP45,
CROCC2, DRC9, CFAP90, CFAP206, NSUN7, CRACDL, SAXO2, CHST9, CCDC146, MS4A8, UBXN10, DNAH5, ECT2L, MORN5, WFDC6, DCDC2B, WFDC2, DNAH12, RSPH4A, CYP2F1, DNAH2, BPIFB1, CFAP126, TMEM231, CC2D2A,
CFAP65, DNAI7, HOATZ, TEKT1, CABCOCO1, CFAP91, CFAP73, CFAP44, ADH7, LRRC71, TTC21A, FAM187A, SPATA18, CFAP43, ERICH3, ARMC2, ARHGAP39, OSCP1, FRMPD2, CFAP141, C7orf57, LRRC46, CFAP100, SPAG8, DNAH9,
DYNC2H1, SCGB3A1, TMEM232, EFHC1, ODAD2, DRC10, TSPAN19, CFAP46, SEC14L3, TPPP3, DYNLRB2, CFAP157, DNAH7, CR392000.1, CFAP276, NEK10, FAM81B, CCDC17, CROCC, DDR1, PLEKHS1, ALDH3B1, CIMIP2B, CFAP52, SCGB1A1,
LDLRAD1, C6orf118, RFX3, DNAAF3, CXCL17, IFT172, CFAP70, CCDC33, HYDIN, GAS2L2, FANK1, DNAH6, CCDC187, RP11-467J12.4, DYNC2I1, CAPSL, AGBL2, ROPN1L, ZBBX, NHLRC4, LRRC23, ODAD1, TMEM190, IFT57, RIBC1,
TTC29, SNTN, CIBAR2, TSPAN1, BBOF1, DTHD1, CETN2, B9D1, ARMC3, DNAAF8, MDH1B, SPEF1, ODAD3, GSTA2, C1orf87, CCDC190, SAXO4, WDR19, DNAI3, FAM216B, AK8, CACNG6, C11orf16, DNAH11, VWA3A,
MSMB, CYP4B1, CFAP57, C20orf96, DNAAF1, DRC7, ZMYND10, TSNAXIP1, CLIC6, ODAD4, CFAP53, CIMIP1, DENND6B, RP1, STOML3, CFAP77, CLXN, ABCA13, MDK, IQUB, ADGB, TTLL9, CCDC78, SLC25A29, CDHR3
